# protein deubiquitination (GO:0016579)

Organism: Caenorhabditis elegans
Source: WormEnrichr library GO Biological Process AutoRIF Predicted zscore
Set type: genes predicted for the term from their co-expression with genes already linked to it

Genes (200):
aap-1, apc-1, aspm-1, atl-1, B0001.2, B0250.7, bath-1, bath-11, bath-12, bath-13, bath-14, bath-18, bath-21, bath-22, bath-24, bath-28, bath-3, bath-34, bath-45, bath-7, bltp-2, bmk-1, btb-20, btf-1, C09D4.4,
C16A11.4, C16C8.16, C16C8.21, C18H2.2, C27F2.7, C28A5.1, C30G12.6, C40A11.8, C46A5.6, C46C2.3, catp-6, cdk-11.1, cec-6, cep-1, citk-2, clk-2, coh-3, coh-4, ctnb-1, dars-2, dcaf-1, dcr-1, ddb-1, ddx-19, dgk-4,
dhc-1, dom-3, drh-3, duo-1, duo-2, duo-3, elpc-1, eri-1, F07F6.7, F19F10.11, F52C6.3, F54D10.4, F55A11.4, F55A3.6, F55A3.7, F57C9.4, F58D12.5, F59H6.14, F59H6.2, fbxa-107, fbxa-109, fbxa-117, fbxa-118, fbxa-121, fbxa-129,
fbxa-193, fbxa-194, fbxa-197, fbxa-198, fbxa-203, fbxa-204, fbxa-205, fbxa-206, fbxa-207, fbxa-212, fbxa-95, fbxc-43, fcd-2, gly-14, gon-4, gro-1, herd-1, heri-1, him-1, him-17, hira-1, hrpk-2, htp-3, K01A11.3, K05C4.4,
K06B9.4, K09E3.2, let-363, let-716, lrg-1, M116.5, M162.9, mes-3, met-2, mip-1, mip-2, mog-7, morc-1, mre-11, msh-2, msh-5, msh-6, mtk-1, mtm-1, mtr-4, mut-7, nhr-249, nmy-2, npp-15, npp-21,
npp-6, nrde-1, nrde-2, nyn-1, ocrl-1, parg-1, parn-1, pgl-2, pid-4, pid-5, pole-1, polq-1, ppw-2, R05D3.12, R119.1, R11A8.1, rad-50, rde-1, rmh-1, rod-1, rpc-1, rpoa-2, rrf-3, rtel-1, sart-3,
set-24, set-28, set-5, slfl-3, slfl-4, smc-5, smc-6, smg-3, smgl-1, snpc-4, spd-5, T05C7.6, T08G5.7, T14B4.1, T26A5.2, T28A8.6, tbcd-1, thoc-2, toe-1, tpp-2, trr-1, ubr-4, vars-1, vps-8, W03G1.8,
W06A11.4, wrn-1, Y102A5C.35, Y37H2A.18, Y37H2A.7, Y48G1BM.8, Y53C10A.1, Y53F4B.5, Y54E10A.11, Y57A10A.3, Y57A10A.4, Y57A10A.5, Y57A10A.7, Y61A9LA.5, Y66D12A.1, Y71H2B.11, Y71H2B.5, Y79H2A.4, ythc-2, zim-3, ZK381.63, znfx-1, ztf-1, ztf-8, zyg-9
